Organism: Homo sapiens
Source: ChIP-Atlas target genes
Method: ChIP-seq peaks within 5 kb of the transcription start site, averaged over public experiments; at most 1,000 genes are listed

Genes ranked by mean peak score (1000):
BMI1, MTRNR2L8, MTRNR2L2, MSH3, DHFR, MTRNR2L1, DUX4, COL23A1, FRG2C, RGPD1, RGPD2, FRG2, MAMDC2, GTPBP6, ACHE, KCNA2, CDK5R2, NPDC1, GBX1, ENTPD2, PPARA, TRABD2A, NR5A1, ULBP1, CYP4F11,
KCNK4, NGB, KANSL3, ARID4A, NOTUM, CYP27B1, P4HB, SPATC1L, POU3F1, FER1L5, MTRNR2L9, MAFA, RGPD6, LINGO1, STUM, VSX2, ABR, ATP6V1C2, VWA5B2, SLC30A3, ATF3, TBC1D30, GRIN2C, C11orf96, MPND,
STAP2, CRHR1, BMP6, THPO, CHRD, FOXE3, UBE2QL1, ASB13, SPOCK2, CBX4, TDRD10, SHE, AGAP2, ITPKA, INO80C, LMO1, EGR1, NGFR, SCRT1, FOXD2, RSPO3, C1orf198, POU3F3, GRM8, WDR74,
CTXND1, NEUROD2, LORICRIN, C3orf70, BARHL1, RHBDL3, LHX6, NFIX, GNAL, RNF220, GSX2, FOXD4, EGR3, KCNJ4, OPRL1, PROK2, ADRB3, HS6ST3, DNER, MCIDAS, ARID3C, HNF1B, TBX21, DNAJC22, NTNG2,
SFRP5, SLC60A1, NTN1, TMEM163, DUSP15, NPR1, NRXN2, SMARCD2, SEMA5B, TCF24, WNT10A, EGR4, KCNH3, TRH, ESRRB, LKAAEAR1, SPAAR, AVPR1A, GDF7, KCNA1, LGR6, FSTL4, HAP1, EGR2, CDH22,
OVOL1, NDRG4, MDGA1, PHLDB1, SV2B, WWOX, BCL2L11, CDH23, LRP2, ESR1, ELOVL2, PCBP2, RTN4RL2, HBM, CHRNA3, AMER2, WNT2B, SLC6A1, AFF3, ADGRB1, POLDIP3, SLC30A2, FOXD4L5, C1QL1, FAM43B,
FAM131B, TRIM36, NAV2, WNT6, ZSWIM6, COL15A1, SYPL2, CFAP92, NEUROG1, NPTX1, TAFA2, EMILIN2, B3GNT4, CABP7, NOTO, ZBTB7C, DPYSL5, IKZF3, CNIH3, ST6GALNAC2, GREM1, MEGF11, EFNA3, ZPBP2, EYA2,
DMBX1, GATA5, WNT7A, DLX4, GRP, EFCC1, PTH1R, SLC35E2B, FIGLA, FREM3, TMEM114, PLXNA4, SHISA8, SYT7, TJP1, BEGAIN, NKX2-4, ZMYND15, SFTPC, CXCL16, RTN4RL1, IHH, ANKS1B, EPOP, PTGDR,
EEF1A1, GFRA2, RPS29, DLGAP3, CBX8, GCGR, GGTA1, KLHL29, PANK4, ONECUT3, NPAS4, ZFYVE28, CFAP99, PRR35, C3orf80, LGI3, PLAGL1, CELF4, ULBP2, SLC35E2A, HES5, SYT2, EML5, TP73, EPB41L1,
PDE4A, MYCN, MAP6, CNPY1, SMIM32, INSM2, FEV, FOXI3, VGLL2, FOXD4L4, FAM181B, PGR, GRID1, KISS1R, HAPLN2, PRKG2, GPR88, CCDC200, CACNA1G, EIF4E3, GSTA4, FGF3, POMC, SHOX2, MLNR,
BARX2, MCOLN3, AMZ1, LTK, HOPX, HOXC8, DHH, DLX3, SAMD11, RSPO1, UCP1, EMX1, EPHB1, GALR1, KLHL35, ARPP21, GSC2, NR2F1, LMX1B, FAM3B, CHRDL2, CBFA2T3, MECOM, CEBPA, MGAT4D,
WRAP73, BEAN1, CNOT3, OTOP3, USP3, MPV17L2, ALX3, CASZ1, SIRT4, HS3ST6, ARHGAP9, C2CD4A, OLIG1, SOWAHB, SNAPC2, STAC2, DMRT1, NPBWR1, SSTR2, CR2, ALDH1A2, PGM5, DGKG, SLFN11, BHLHE41,
NAT16, HOXC6, RGS9BP, ANKRD27, TBR1, WNT1, FNDC1, INHBB, GLIS1, DNM2, SATB2, SOWAHA, NRG2, EPHB3, LONRF2, WNT10B, MIR1-1HG, COL19A1, LAMA3, HEY2, RASGRF1, SLC8A3, NR3C2, GPR101, LGR5,
TMEFF2, PVALB, ISLR2, SOX18, NEURL1, EFNA1, COMP, LHX2, LMNTD2, RASSF7, ADAMTS8, ARHGEF7, IRF8, ASTN2, PPP2R2C, EPN1, PPFIA3, C19orf73, TGFA, CDKN2B, BTN1A1, RASGRP2, TRPC3, NRG1, CD8A,
EVI5L, HOXD13, RAB5B, PDE8A, BMAL1, IQSEC1, RASL10A, TLX2, PLXNC1, HR, MMP25, SCAMP1, AP3M2, ECEL1, CHD5, SLC30A4, NELL1, CITED1, IRF4, HOXC4, PDZRN4, HOXD9, PSD2, C2CD4D, NKX6-2,
MTRNR2L10, DENR, CRYBA2, NTRK2, CYP26B1, COL27A1, ZBTB16, GJB6, RAB6D, GUCY1A1, CDKN2A, PRDM13, PLCL1, LRRC73, KCNK12, SPON1, FOXD4L1, ELMOD1, BSX, CHRM3, TGFBR3L, USH1G, OTOP2, NT5C1A, FOXL2NB,
FOXL2, DAB1, WNT3A, PLCE1, GPR12, CRHBP, ASXL3, CH25H, RGCC, ZFPM2, SIDT1, PLEKHD1, KCTD1, LOC102724652, CRYAA, CLIC5, SP2, GATA4, GDF6, RAB6C, HES3, SOX9, PTPRU, PROM1, GATA6,
DGKZ, HSPA12A, HOXD1, FAM78B, FGFR3, RWDD1, LHX4, CACNB4, BNC1, BHLHE23, RASSF5, KCNK9, FGF8, SYT12, GALR2, RBP7, FOXN4, HOXB2, RFX1, INO80D, HOXD12, EYA4, COL9A2, TMEM132E, SPAG6,
ARHGAP39, POU4F1, SLC6A20, PAX5, HES2, LRRK1, ROBO3, SERTAD4, TMEM178A, IQSEC2, WDR24, SRP68, DSCAML1, DPH1, CHRM4, AGRN, EML6, RPRML, HOXB9, DSE, ZBED4, MAPK4, TMEM59L, SEMA6D, TMEM151B,
CA7, MTUS2, PRRT4, RNF157, SELENOV, IFNL2, VENTX, KCNN1, FOXD1, ARHGAP27, ZACN, NFIA, IL20RA, WNT2, ANKRD34B, LPL, PKNOX2, ALKAL2, SPON2, SYMPK, FOXA3, CATSPERZ, CNR1, GDA, IL17REL,
SEZ6, DIPK1C, CABP1, C1QL4, FAM120B, ACTR3C, INTS10, NRCAM, KCNN2, DOLPP1, DBX1, RBFOX3, GJB2, H1-2, MADCAM1, NICOL1, IGF2, PFN3, AVP, CNTFR, HES4, HOXA13, IRF5, MCOLN2, KANK4,
NOL4L, MT1H, MT1G, ZNF804B, MYRIP, TBX1, RPS6, KIAA1217, ALOX15, DPF3, ZNF335, CRTAC1, PLXND1, H4C15, H4C14, SORCS3, GAD2, PLXNA2, CDH6, AQP5, PDE8B, GNAS, JPH3, NRIP3, SOX17,
POU3F2, MYH11, SATB1, HEY1, EPAS1, FGF2, CYS1, MEGF8, SP8, PAX2, KCNQ3, GJA3, KLF2, TMEM170B, ARHGEF4, KCNK13, MEMO1, FAM237B, NPR3, NPHS2, PALM2AKAP2, SLC9A3, CACNA1D, C17orf100, CCDC85A,
ST8SIA1, CXCR4, HPCAL1, SV2C, ANKRD63, PXDC1, MED31, ELAPOR1, CFAP276, SOX2, SNX22, HOXB8, RRAD, PDE4DIP, GRIN2D, DUOXA2, DUOX2, IQSEC3, ANO1, PITX1, ITGB2, TRIM9, SLC35D3, ZNF609, ANK1,
FZD1, INSYN1, PARP2, PRR18, EBF4, BRINP2, TMEM132B, CDK12, CCNA1, DGKI, ADCY5, PSMA1, ATP1B2, RPL27A, RELN, FGF14, PARM1, FHDC1, PRMT8, NFKBIE, IGDCC3, KDELR1, DEGS2, ESX1, ISM2,
LRRC71, HSD11B2, FOXG1, TRIM67, FFAR4, ENTREP2, UBC, FLRT1, PRDM8, SLC1A2, LIN28A, THBS4, ESPN, ELOVL3, TFAP2B, GJD2, STMN2, DLGAP2, POU4F2, ALKAL1, SORT1, TAMALIN, MKX, SLC39A6, FBXO46,
SP1, EMILIN3, BCAN, TMEM210, SHISAL2A, PPP4R3B, GRAMD1B, ALK, CSPG5, GABBR2, KCNA3, FRA10AC1, SOX21, TBX15, RBP4, KIF26B, TMEM275, CRLF1, BICDL2, NTRK3, PPM1E, TMEM130, NUF2, B4GALNT2, ERBB4,
DLL1, B3GAT2, PTMS, ADRA1A, WNT9B, HBA1, HOXA3, BUB3, SLC10A4, TTPA, MMP28, FRMPD1, H3C15, H3C14, H2AC19, H2AC18, CLIC6, DPYSL2, TIPE3, CKB, PPP1R14C, CPVL, CHN2, LHFPL3, SLC24A4,
PRPH, DUSP4, PDGFRA, FOXE1, TACC1, BMP3, DIO3, ACAN, SGCZ, TTI2, RBM20, PROX1, SLC25A25, MAP3K14, PTPN6, PGBD5, C12orf57, PSMD3, USHBP1, COL2A1, NPAS1, UBAP2L, LTAP1, IGSF11, MERTK,
CDH11, CDX2, CYP26A1, INSM1, H2BC12, H2AC12, OTOP1, SIX2, ZBTB46, CREB5, OR4D1, LHX9, SVEP1, NEUROG2, COCH, SYT6, MINAR1, ADAP2, SHH, TMEM18, DLGAP4, ITGA9, FRG2B, FNDC5, NAIF1,
TESC, DUSP8, HOXC12, CASKIN1, CCND1, NCAM1, SYBU, PTPN5, MGAT3, SH3RF3, CLVS2, NTSR1, H2BC21, H2AC21, H2AC20, CCDC107, LBX1, RPL21, PDE4D, NPL, NKAIN2, CA4, REEP1, NTN4, ESRRA,
FOXB2, CAMTA1, PDGFB, NBPF1, TMEM178B, NHLH2, HBA2, DACT1, ABCB1, ARHGAP29, PAH, ASCL1, ASNS, EMX2, PRKCE, MPC2, DCAF6, LRRC26, SH3GL2, TDRKH, CAMK2B, SLC6A7, TRIM7, SCTR, ISL2,
ZNF704, FGF18, SMARCD3, GRIK3, NPFFR1, SPECC1, ARID1A, SLC35F3, MAPT, FOXQ1, EGFLAM, GJC1, PHOX2A, LMF1, ISM1, QRFPR, CDK4, KCNK17, TCF21, CPEB3, GLIS3, BMP8B, CACNA2D3, LNPEP, SOD2,
RALYL, NGEF, EPS15, OSBP2, PDE2A, CNOT1, TLR2, TMOD1, MATCAP2, GRM4, SIX1, B4GALNT1, ARSG, HOXC9, LSR, NFATC2, GNAO1, CACNG4, RGS6, SAMD14, TMEM176B, TMEM176A, ZNF804A, SLC15A1, SLC26A4,
RSRC1, POLG, CYP24A1, PDE4B, DOK6, DLL4, MYOD1, DMTN, RAPGEF4, ALKBH3, CR1, PERP, NPNT, GATA2, BABAM1, GALNT14, CNNM1, CNBP, IGF2BP1, SRD5A2, GFRA1, ADCYAP1R1, ROR2, LEPR, VAV3,
TNRC18, MAPKAPK5, GRK5, ADGRL1, TSPAN18, ATP8A2, MT1M, BARHL2, PRKD3, H4C11, CCNI2, CCDC184, RPL7, RDH10, KIF26A, FOXC1, HBQ1, ABLIM1, DLL3, RIMKLA, RBBP5, CECR2, CCNO, BAALC, ALOXE3,
CCDC59, SEZ6L, USP15, KPNB1, ZMPSTE24, FOXC2, LIMCH1, HMGCS1, A4GALT, PPP6R1, RPS12, RHOB, PEX3, ADAT2, ADCY8, SKOR1, MARCHF9, SLC26A5, PDE1C, MT1A, KCNAB1, ZBTB45, HOXD8, SLC26A8, MAPK14,
CHST8, SEMA6A, SEPTIN9, GRIK1, FOXD4L3, PHLDA2, C1QL2, NKX3-1, HLF, EBF1, PSMG2, SLC7A10, RFX6, PLA2G7, KCNJ5, COMMD1, GPC5, PROC, PRSS56, CHRND, CDS1, KAT6A, ABCA3, ITGA8, ABCC3,
ANK2, PAX6, IL17D, DOC2B, ETV7, PTGER3, PTH2R, HPCAL4, LRRC10B, RSPO2, R3HDM4, NKAIN4, GRIN2A, RPS7, SLC6A3, CCDC39, TMEM74B, OAZ3, MRPL9, CHODL, PRAC2, CAMK2N2, SYNGR3, INA, HMGB1,
SLC17A7, NKX1-2, CBR3, NTRK1, INSRR, DLK2, RNF169, ARID2, HMGCR, VWC2, RPS15, PTPRS, PRAC1, FAM162B, ID2, WNT5B, GSX1, SLC22A31, PRTG, PARK7, NLK, FAM149A, SHISA7, PRKAG2, HOXC5

Factor: EZH2 (enhancer of zeste 2 polycomb repressive complex 2 subunit)
